Organism: Arabidopsis thaliana
Source: Gene Ontology annotations
Aspect: cellular component
Evidence codes: IBA biological aspect of ancestor; IDA direct assay; IPI physical interaction

Genes annotated directly (4):
- CHR4 (chromatin remodeling 4): located in, IPI with SEP3 PMID:32132131
- AT5G14540 (basic salivary proline-rich-like protein (DUF1421)): located in, IDA PMID:34233164
- AT3G01560 (proline-rich receptor-like kinase, putative (DUF1421)): is active in, IBA | located in, IDA PMID:34233164
- AT4G28300 (formin-like protein (DUF1421)): located in, IDA PMID:34233164

GO term: endosperm protein body
A membrane-bounded plant organelle found in the developing endosperm, contains storage proteins.
Identifier: GO:0042735
Parent terms: is a intracellular membrane-bounded organelle; part of cytoplasm
